Chromosome 4
Gallus gallus, miEAA, miRBase Chromosomes precursor

microRNAs (70):
gga-mir-103-2, gga-mir-106, gga-mir-12268, gga-mir-12269, gga-mir-12270, gga-mir-12271, gga-mir-12272, gga-mir-12273, gga-mir-12274, gga-mir-12275, gga-mir-12276, gga-mir-122b, gga-mir-1462, gga-mir-146c, gga-mir-1573, gga-mir-1575, gga-mir-1586, gga-mir-15c, gga-mir-1602, gga-mir-1605, gga-mir-1606, gga-mir-1627, gga-mir-1628, gga-mir-1654, gga-mir-1679,
gga-mir-1684b, gga-mir-16c, gga-mir-1701, gga-mir-1728, gga-mir-1730, gga-mir-1750, gga-mir-1751, gga-mir-1757, gga-mir-1776, gga-mir-1790, gga-mir-1804, gga-mir-1811, gga-mir-18b, gga-mir-19b-2, gga-mir-20b, gga-mir-218-1, gga-mir-223, gga-mir-2985-2, gga-mir-302a, gga-mir-302b, gga-mir-302c, gga-mir-302d, gga-mir-363, gga-mir-367, gga-mir-383,
gga-mir-460b, gga-mir-6586, gga-mir-6591, gga-mir-6594, gga-mir-6614, gga-mir-6627, gga-mir-6632, gga-mir-6658, gga-mir-6661, gga-mir-6668, gga-mir-6679, gga-mir-6682, gga-mir-6688, gga-mir-6689, gga-mir-6704, gga-mir-7466, gga-mir-7467, gga-mir-7468, gga-mir-7469, gga-mir-92-2
